Gene set: zinc ion transport
Species: Homo sapiens
Database: Harmonizome dataset GO Biological Process Annotations 2023
Description: The directed movement of zinc (Zn) ions into, out of or within a cell, or between cells, by means of some agent such as a transporter or pore. (Gene Ontology, GO_0006829)
Link: http://amigo.geneontology.org/amigo/term/GO_0006829
Set type: biological process
Association: gene-biological process associations from curated gene annotations
Measurement: association by literature curation

Genes (24):
CLU, MT3, SLC30A1, SLC30A10, SLC30A2, SLC30A3, SLC30A4, SLC30A5, SLC30A6, SLC30A8, SLC30A9, SLC39A1, SLC39A10, SLC39A11, SLC39A13, SLC39A14, SLC39A2, SLC39A3, SLC39A4, SLC39A5, SLC39A6, SLC39A7, SLC39A8, SLC39A9
